GO term: protein K27-linked deubiquitination
Species: Gallus gallus
Database: Gene Ontology annotations
Description: A protein deubiquitination process in which a K27-linked ubiquitin chain, i.e. a polymer of ubiquitin formed by linkages between lysine residues at position 27 of the ubiquitin monomers, is removed from a protein.
Identifier: GO:1990167
Parent terms: is a protein deubiquitination
Aspect: biological process
Evidence codes: IEA electronic annotation; ISS sequence or structural similarity

Genes annotated directly (1):
- YOD1 (YOD1 deubiquitinase): involved in, IEA; ISS
